Signature: Lung_Ye01_16genes
Species: Homo sapiens
Database: GeneSigDB
Description: Table 4. Carcinogenesis and kinase genes; important molecules in the intracellular kinase cascades that responded to Cr (VI)  including G-proteins  Src kinases and MAP kinase (Mitogen-activated protein)
Tissue: Lung
Study organism: Human
Platform: Custom Oligo Array
Source paper: PMID 11678601, Table41

Genes (14):
CSK, CST6, EHD1, EPCAM, FOXN3, JUNB, LMO4, MAPKAPK3, MATK, PDE4D, PRKG2, RAF1, RXRB, WNT2B
